# folic acid metabolic process

Organism: Gallus gallus
Source: Gene Ontology annotations
Aspect: biological process
Evidence codes: IBA biological aspect of ancestor; IEA electronic annotation

The chemical reactions and pathways involving folic acid, pteroylglutamic acid. Folic acid is widely distributed as a member of the vitamin B complex and is essential for the synthesis of purine and pyrimidines.

Genes annotated directly (1):
- DHFR (dihydrofolate reductase): involved in, IBA

Genes annotated directly: involved in, IEA (4):
ALDH1L2, MTHFD1, MTRR, SHMT1

Further genes annotated to more specific terms (1):
- MTHFS (methenyltetrahydrofolate synthetase)

Identifier: GO:0046655
Synonyms: folate metabolic process; folate metabolism; folic acid metabolism; vitamin B9 metabolic process; vitamin B9 metabolism; vitamin M metabolic process
Parent terms: is a folic acid-containing compound metabolic process; is a dicarboxylic acid metabolic process
Child terms with annotated genes: folic acid catabolic process (1)
